Odontoma
Homo sapiens, Enrichr library Rare Diseases AutoRIF ARCHS4 Predictions

Set type: genes associated with a disease
Resource: https://amp.pharm.mssm.edu/geneshot/

Genes (200):
ABL1, ACTN1, ACTN4, ADAM9, ADGRF4, AJUBA, AMOTL1, ANXA8, ANXA8L1, APLP2, APP, ARHGEF17, ATRN, BCAR1, BMP1, C22orf23, CAPNS2, CD151, CD276, CD81, CD9, CDC42BPB, CDC42EP1, CDC42EP4, CDH3,
CEP170B, CERS3, CHPF, CHST3, CLCA2, CLDN1, CLIC4, CLTB, CNOT12, COL16A1, COL17A1, COL4A2, COL4A5, CTNNA1, CTNND1, CYFIP1, DAB2IP, DAG1, DDR1, DENND2B, DMKN, DOCK1, DSC3, DSG3, DSP,
ECM1, EHD2, EMP1, EPAS1, EXT2, FGFBP1, FKBP10, FKBP9, FLNB, FMNL2, FRMD6, FSCN1, FSTL1, GIPC1, GJB2, GJB3, GJB4, GJB5, GNG12, GPC1, GPR107, GPR87, GRHL3, HDLBP, HR,
HTRA1, IFFO2, IRF6, ITGAV, ITGB1, ITGB5, ITGB6, ITPKC, JAG1, JUP, KCTD11, KIF13A, KIF1C, KIRREL1, KLK5, KRT14, KRT16, KRT17, KRT6A, KRT6B, LAD1, LAMA4, LAMB1, LAMB2, LAMC1,
LAMP1, LAPTM4A, LGALS7, LGALS7B, LIMA1, LMNA, LRP1, LRRC8A, LYPD3, MAP3K6, MAP4, MEGF8, MICALL1, MMP14, MPZL1, MRC2, MTSS2, MYO1B, MYO1C, MYOF, NCKAP1, NDST1, NECTIN1, NECTIN2, NFE2L1,
NIBAN2, NOTCH3, NUCB1, OSMR, PARVA, PCDHGC3, PERP, PHLDA3, PHLDB1, PKP1, PKP3, PLOD1, PLPP3, PLXNA1, PLXNB2, PNLIPRP3, PPARD, PPL, PTGFRN, PTHLH, PTK7, PTPRK, PTTG1IP, PVR, PXDC1,
PXDN, RAB11FIP5, RRBP1, RTKN, SACK1G, SASH1, SCARA3, SCARB2, SDC1, SDC4, SEC61A1, SELENON, SEMA3F, SEPTIN10, SERINC2, SERPINB5, SERPINH1, SFN, SH3BP4, SH3PXD2A, SH3PXD2B, SHC1, SLC12A4, SLC20A2, SLC39A7,
SNX33, SORBS3, SPARC, SPSB1, SPTBN1, TANC1, TEAD1, TIMP2, TINAGL1, TJP1, TJP2, TMBIM1, TMEM63B, TNFRSF21, TNS3, TNS4, TP63, TPM4, TRIM29, TTYH3, TUBB6, VAT1, YAP1, ZCCHC24, ZNF750
